mitotic recombination
Arabidopsis thaliana, Gene Ontology annotations

The exchange, reciprocal or nonreciprocal, of genetic material between one DNA molecule and a homologous DNA region that occurs during mitotic cell cycles.

Identifier: GO:0006312
Parent terms: is a DNA recombination
Child terms with annotated genes: telomere maintenance via recombination (2); resolution of mitotic recombination intermediates (1)
Aspect: biological process
Evidence codes: IBA biological aspect of ancestor; IMP mutant phenotype

Genes annotated directly (5):
- AT5G50930 (Histone superfamily protein): acts upstream of or within, IMP PMID:24635147
- NBS1 (nijmegen breakage syndrome 1): involved in, IMP PMID:17672843
- RAD50 (DNA repair-recombination protein (RAD50)): acts upstream of or within, IMP PMID:11306548
- MLH1 (MUTL-homologue 1): acts upstream of or within, IMP PMID:17559505
- MUS81 (Restriction endonuclease, type II-like superfamily protein): acts upstream of or within, IMP PMID:16945961

Genes annotated directly: involved in, IBA (6):
DMC1 ERCC1 MSH2 MSH3 RAD51 UVH1

Further genes annotated to more specific terms (1):
- XRCC3 (homolog of X-ray repair cross complementing 3 (XRCC3))
